Gene list: HCC1359
Species: Homo sapiens
Database: Harmonizome dataset CCLE Cell Line Gene Mutation Profiles
Set type: cell line
Association: gene-cell line associations by mutation of gene in cell line
Measurement: gene mutation by hybrid capture sequencing

Genes (141):
ADAM28, ADAMTS20, ADAMTSL3, ADGRB3, ADGRG4, AKAP12, AKAP6, ALPK1, AMER1, AR, ATP13A5, ATRX, AURKC, BRSK1, CACNB2, CAD, CARS1, CASP4, CCNB1IP1, CCNE1, CD79B, CDC42BPA, CDK13, CDK15, CEP43,
CHD1, CHD9, CHIC2, CHL1, CIITA, CILK1, CLTCL1, CNTN6, COL3A1, CREBBP, CSK, CSMD3, CUBN, CYSLTR2, DCLK1, DGKG, DLC1, DRD2, DST, EDN1, EIF2AK4, EPHA6, EPHA8, ERBB2, ERN1,
ESR1, ETV1, FGFR1, FLNC, FLT3, FLT4, GLI2, GPC3, GPR141, GRIA3, GTSE1, GUCY2C, HGF, HUNK, ILK, ITIH6, KAT6B, KDM5A, LDHA, LRGUK, LRP1B, MAML2, MAML3, MAP3K1, MAP3K14,
MAP4K4, MAPK15, MAPK3, MAPKBP1, MECOM, MYO3A, NCAM1, NEXMIF, NF1, NF2, NFATC1, NFKB1, NIPBL, NLRP1, NOTCH4, NR1H2, PASK, PDGFRA, PDGFRB, PHF3, PIK3C2G, PLCG2, PMS1, PPP1R3A, PRKCE,
PRKCI, PRKD3, PRKDC, RAP1GDS1, RECQL4, RIF1, RIMS2, ROBO2, SCYL3, SDHC, SERPINB1, SGK3, SMG1, STAT5A, STK31, TBX18, TCEA1, TCF21, TEC, TG, TGFB2, TIE1, TMEM123, TMPRSS2, TNFAIP3,
TNFRSF9, TNN, TOP1, TP53, TPR, TRPS1, TTK, TTN, UBE3B, VEGFC, VEGFD, WAS, WT1, ZNF217, ZNF423, ZNF521
